# acromesomelic dysplasia

Organism: Homo sapiens
Source: Harmonizome dataset DISEASES Text-mining Gene-Disease Association Evidence Scores
Set type: disease
Association: gene-disease associations from automated text-mining of biomedical literature
Measurement: association by text-mining

An osteochondrodysplasia that has_material_basis_in mesomelia and acromelia, which results_in short limb Dwarfism. (Human Disease Ontology, DOID_0080049)

Genes (13):
NPR2 NPPC OSTN GDF5 NPTXR STOML2 STOM NPR3 VSX2 MAPK1 NPPA NPR1 IGF1
